Disease: familial partial lipodystrophy type 6
Species: Rattus norvegicus
Database: Alliance of Genome Resources disease annotations
Description: A familial partial lipodystrophy characterized by autosomal recessive inheritance that has material basis in mutation in the LIPE gene on chromosome 19q13.
Identifier: DOID:0070206
Synonyms: familial partial lipodystrophy associated with LIPE mutations; FPLD6; LIPE-related condition; LIPE-related familial partial lipodystrophy; LIPE-related FPLD
Parent terms: is a familial partial lipodystrophy; is a autosomal recessive disease
Evidence codes: IEA electronic annotation

Associated genes (1):
- Lipe (lipase E, hormone sensitive type): implicated via orthology, IEA based on LIPE (Hsa)
